Cell type: Delta cell, Pancreas
Species: Homo sapiens
Database: CellMarker 2.0
Cell Ontology: CL:0000173
Papers: Formation of a human beta-cell population within pancreatic islets is set early in life. The Journal of clinical endocrinology and metabolism 2012 (PMID 22745242) | A Single-Cell Transcriptome Atlas of the Human Pancreas. Cell systems 2016 (PMID 27693023) | Single-Cell Analysis of Human Pancreas Reveals Transcriptional Signatures of Aging and Somatic Mutation Patterns. Cell 2017 (PMID 28965763) | Flexible experimental designs for valid single-cell RNA-sequencing experiments allowing batch effects correction. Nature communications 2020 (PMID 32612268) | Single-Nucleus and In Situ RNA-Sequencing Reveal Cell Topographies in the Human Pancreas. Gastroenterology 2020 (PMID 33212097) | Ductal Ngn3-expressing progenitors contribute to adult β cell neogenesis in the pancreas. Cell stem cell 2021 (PMID 34478642) | Efficient and precise single-cell reference atlas mapping with Symphony. Nature communications 2021 (PMID 34620862)
Tissue: Pancreas
Condition: normal

Marker genes (20):
- BCHE (butyrylcholinesterase): reported as CHE1; single-cell sequencing (PMID 27693023)
- BHLHE41 (basic helix-loop-helix family member e41): reported as SHARP1; single-cell sequencing (PMID 27693023)
- EHF (ETS homologous factor): reported as ESE3B; single-cell sequencing (PMID 27693023)
- ERBB4 (erb-b2 receptor tyrosine kinase 4): reported as HER4; single-cell sequencing (PMID 27693023)
- ETV1 (ETS variant transcription factor 1): single-cell sequencing (PMID 27693023)
- FRZB (frizzled related protein): reported as SFRP3; single-cell sequencing (PMID 27693023)
- GABRG2 (gamma-aminobutyric acid type A receptor subunit gamma2): single-cell sequencing (PMID 27693023)
- ISL1 (ISL LIM homeobox 1): single-cell sequencing (PMID 27693023)
- LCORL (ligand dependent nuclear receptor corepressor like): single-cell sequencing (PMID 27693023)
- LEPR (leptin receptor): single-cell sequencing (PMID 27693023)
- PCSK1 (proprotein convertase subtilisin/kexin type 1): reported as NEC1; single-cell sequencing (PMID 27693023)
- PDLIM4 (PDZ and LIM domain 4): single-cell sequencing (PMID 27693023)
- POU3F1 (POU class 3 homeobox 1): single-cell sequencing (PMID 27693023)
- PPY (pancreatic polypeptide): experiment (PMID 32612268)
- PRBP: single-cell sequencing (PMID 27693023)
- PRG4 (proteoglycan 4): single-cell sequencing (PMID 27693023)
- PSIP1 (PC4 and SRSF1 interacting protein 1): reported as LEDGF; single-cell sequencing (PMID 27693023)
- RGS2 (regulator of G protein signaling 2): single-cell sequencing (PMID 27693023)
- Somatostatin: experiment (PMID 22745242)
- SST (somatostatin): experiment (PMID 33212097, 34478642, 34620862); single-cell sequencing (PMID 28965763)
